Organism: Homo sapiens
Source: DisGeNET, all sources
Class: Sign or Symptom

Score 0.3 or more (30):
IL10, CYP3A4, ACE, IFNA1, SULT1A1, MAPK14, CYP19A1, MMP9, SERPINE1, TGFB1, AP2B1, AVP, CYP1A1, CYP1B1, DAO, FASN, FMR1, IFNAR1, KCNS1, MTR, TIMP1, VDR, SYNJ2, ABCC9, TXNRD2,
SLC5A7, LRRK2, NCKAP5, SYNDIG1, R3HDML

Score 0.1 to 0.3 (22):
- APOE (apolipoprotein E)
- OPN1SW (opsin 1, short wave sensitive)
- BDNF (brain derived neurotrophic factor)
- CECR (cat eye syndrome chromosome region)
- COMT (catechol-O-methyltransferase)
- CRP (C-reactive protein)
- FKBP5 (FKBP prolyl isomerase 5)
- GAD1 (glutamate decarboxylase 1)
- GATA3 (GATA binding protein 3)
- NR3C1 (nuclear receptor subfamily 3 group C member 1)
- HTR2A (5-hydroxytryptamine receptor 2A)
- IL1B (interleukin 1 beta)
- IL6 (interleukin 6)
- KRT7 (keratin 7)
- MAOA (monoamine oxidase A)
- PAEP (progestagen associated endometrial protein)
- SLC6A4 (solute carrier family 6 member 4)
- TAL1 (TAL bHLH transcription factor 1, erythroid differentiation factor)
- TNF (tumor necrosis factor)
- ADIPOQ (adiponectin, C1Q and collagen domain containing)
- SCLY (selenocysteine lyase)
- ATF7IP (activating transcription factor 7 interacting protein)

Score below 0.1, mostly text-mined (369):
AGRP, CRHR1, DRD2, HTR1A, ARTN, WASF2, LEP, WASF1, CRH, SLC6A3, TPH2, AR, ESR1, IL1RN, LIPA, MTHFR, OXTR, COPD, LOC110806262, ALB, CYP2C19, IL18, SMCP, SGCA, SLC18A2,
COPE, MOCOS, ZC4H2, ECT, LINC02210-CRHR1, BRCA1, CSF2, CUX1, IFNA13, IGF1, IL1A, IL2, IL17A, IDO1, LAMC2, P2RX7, PRL, GRAP2, WDHD1, TRIT1, ACHE, ADRB2, AMH, ARSD, TSPO,
CAPS, CAT, CRK, CRY1, CST3, CYP2D6, DRD4, FLT4, GBA1, GDNF, GNB3, GRIA1, HCRT, HPD, IDS, CXCL8, LTBP3, MAOB, MAP2, NR3C2, NGF, NTF3, CNTN3, ABCB1, PON1,
MAPK1, RARA, REN, TSPAN31, CCL2, TAT, THAS, TNFRSF1A, TNFRSF1B, TPH1, TTR, ST8SIA4, AIMP2, DEGS1, CCN6, PER3, PER2, PKD2L1, CYTIP, CRTAP, AHSA1, WASF3, RAB40B, METAP2, SIRT1,
SMUG1, TPSG1, RNF19A, POLDIP2, AGO2, VSX1, NANS, AHI1, RETN, SCPEP1, ARSI, MCIDAS, SERPINA3, ACTG1, ACTG2, ADAR, ADRA1A, ADRA2B, AGT, AKT1, AMY1A, AMY1B, AMY1C, APP, ARR3,
ARRB1, BCHE, BPI, BRCA2, BRS3, CACNA1C, CALCA, CASR, CD34, CD38, CDS1, CHRNA5, CNR1, CNTF, CPD, CRHBP, CRMP1, CTNNB1, CXADR, DCC, AKR1C2, DNASE1L3, DRD1, EDNRA, EGF,
EGFR, ELK3, ETV3, FAAH, FGF9, FKBP4, FOXO1, FOLH1, FOS, FOSB, FXN, MTOR, GAD2, GATA1, GCG, GCH1, GHSR, GJA1, GPR42, GRN, GRIK4, GRIN1, HCLS1, HCRTR2, HTT,
NRG1, HMGB1, HP, HSD11B2, HTR1D, HTR2C, IFI35, IFNB1, IFNG, IGFBP5, IL1R1, IL2RB, IL5, IL6ST, IL13, CXCL10, INS, ITIH3, ITIH4, JUN, JUNB, JUND, KCNE1, KCNK2, KDR,
LBP, LPP, MCC, MEA1, MEST, MGAT5, MAP3K10, MOS, MPST, MT-CO2, MTNR1A, MTNR1B, MUSK, NCAM1, NEFL, NMT1, NOS1, NOS3, NPPA, OAS1, OPRM1, P2RX1, P2RX3, P2RX4, P2RX5,
P2RY1, P2RY2, PAM, SERPINA5, PDE4D, PDGFB, PER1, PGC, PI3, PLA2G1B, PLXNB1, POR, PPARG, PRKAR1A, PROC, WNK3, RELN, PSEN1, PSG6, PTEN, PTH, PTGS2, RAPSN, RASGRF1, RENBP,
RORA, RPE65, S100A10, SCN2A, SCN10A, CCL20, SET, SHBG, ST3GAL4, SNAP25, SNCA, SOS1, SP100, SPG7, SSTR4, STAR, STAT1, TCF3, TCF20, TRD, TFAP2B, TH, TRAF6, TYMS, UROD,
GET1, GHS, TAM, BAS, DVL1P1, KMO, KHSRP, GALR2, CFLAR, PROM1, ENDOU, P2RX6, LPAR2, LGI1, LIPG, AIM2, FHL5, ADAMTS2, BAG3, CLOCK, CARTPT, SV2A, MED12, NR1I3, ABCB6,
IL18BP, TRIM13, SIGMAR1, CIB1, GLRX3, CXCR6, C1QL1, PSIP1, ACOT7, P2RX2, NNT, PLA2G15, FGF20, ACAD8, SIGLEC7, MORC1, SIT1, SGSM3, REM1, PYCARD, GAL, NRN1, LARS1, NBAS, RAPGEF6,
DYM, MSTO1, PACC1, SAGE1, IFT122, USE1, ACSS2, CHPT1, ACKR3, EPG5, UBE2Z, FTO, DHDDS, SCD5, FLAD1, EBPL, ACCS, ABHD14B, KRT90P, UBXN11, NLRP3, MIR155HG, EXOSC6, CD200R1, DDX53,
KSR2, NKPD1, ACTBL2, SHC4, MIR132, MIR221, MIR34A, MDD1, POTEKP, MIR433, MIR504, POTEM, CXADRP1, C20orf181, P2RX5-TAX1BP3, TEMPS, LOC105377703, MTCO2P12, LOC107987479

Disease: Depressive Symptoms
UMLS: C0086132
